# GOA (AT1G31140) (part 1 of 4)

Organism: Arabidopsis thaliana
Source: AGRIS AtRegNet

DAP-seq targets, PMID 27203113 (11447):
3BETAHSD/D2, 3xHMG-box2, 4CL1, 4CL5, 4CL8, 5-FCL, 5PTase14, A/N-InvA, A/N-InvC, A/N-InvF, AAE1, AAE12, AAE14, AAE15, AAE16, AAE2, AAE3, AAE7, AAK6, AAO2, AAP1, AAP2, AAP7, AAP8, AAPT1,
AAR3, AAT1, ABA4, ABC1, ABCA1, ABCA12, ABCA2, ABCA4, ABCA5, ABCA7, ABCB14, ABCB15, ABCB16, ABCB21, ABCB22, ABCB27, ABCB29, ABCB3, ABCB7, ABCC1, ABCC10, ABCC11, ABCC12, ABCC13, ABCC14,
ABCC2, ABCC3, ABCC7, ABCD1, ABCE2, ABCF3, ABCF5, ABCG15, ABCG19, ABCG20, ABCG21, ABCG22, ABCG24, ABCG25, ABCG26, ABCG28, ABCG29, ABCG30, ABCG31, ABCG32, ABCG34, ABCG38, ABCG39, ABCG40, ABCG41,
ABCG42, ABCG43, ABCG7, ABCG8, ABCI10, ABCI14, ABCI19, ABF1, ABF4, ABI3, ABI5, ABIL3, ABO1, ABO6, ABR1, ABS2, ACA1, ACA10, ACA2, ACA4, ACA6, ACA8, ACA9, ACAT2, ACBP1,
ACBP5, ACC2, ACD32.1, ACD6, ACDO1, ACHT2, ACHT3, ACHT4, ACHT5, ACL5, ACO1, ACO2, ACO3, ACOS5, ACP2, ACP3, ACR5, ACR9, ACS, ACS10, ACS6, ACS7, ACS8, ACS9, ACT1,
ACT3, ACT4, ACT7, ACT8, ACT9, ACX4, ACX6, ACYB-2, ADA2A, ADC1, ADC2, ADF1, ADF3, ADG1, ADH1, ADK1, ADNT1, ADR1, ADR1-L1, ADR1-L2, ADR1-L3, ADS4, ADT4, AE7, AFB2,
AFB4, AFB5, AFP3, AG, AGAL1, AGB1, AGC1.5, AGD1, AGD2, AGD4, AGD6, AGD8, AGG2, AGK2, AGL102, AGL103, AGL12, AGL14, AGL15, AGL16, AGL17, AGL18, AGL19, AGL20, AGL21,
AGL23, AGL24, AGL26, AGL30, AGL33, AGL34, AGL38, AGL41, AGL42, AGL44, AGL46, AGL55, AGL56, AGL57, AGL6, AGL62, AGL71, AGL72, AGL79, AGL8, AGL80, AGL82, AGL83, AGL88, AGL91,
AGL96, AGL97, AGL98, AGL99, AGO3, AGO9, AGP10, AGP12, AGP15, AGP16, AGP17, AGP22, AGP25, AGP3, AGP41, AGP5, AGP9, AGY1, AHG11, AHG2, AHL18, AHP1, AHP3, AHP4, AIG1,
AIG2L, AIL7, AIM1, AIP2, AIR3, AIR9, AIRP2, AK-HSDH II, AKN2, AKR2B, AKR4C8, AL1, AL3, AL4, AL5, AL6, ALA1, ALA2, ALA3, ALB1, ALB3, ALB4, ALD1, ALDH10A8, ALDH11A3,
ALDH22A1, ALDH2C4, ALDH5F1, ALDH6B2, ALDH7B4, ALE1, ALE2, ALF5, ALMT1, ALMT6, ALMT9, alpha-ADR, ALPHA-SNAP1, ALPHA-SNAP2, ALPHA-VPE, AMI1, AMSH1, AMSH2, AMSH3, AMT1;2, AMT1;3, AMT1;5, AMT2, AMY3, ANAC087,
ANK1, ANN6, ANNAT4, ANT, ANTR2, AO, AO1, AO4, AOC1, AOC4, AOP1, AOP2, AOP3, AOS, AOX1B, AOX1C, AP1, AP2, AP3, APA1, APC3, APC7, APD1, APG12B, APG2,
APG3, APG5, APG7, APK, APK1A, APK2A, APK2B, APL, APL2, APL4, APM1, APO1, APR1, APRL7, APRR2, APRR6, APS1, APS2, APT2, APT3, APT4, APX3, ARA-2, ARA1, ARA12,
ARABIDILLO-1, ARABIDILLO-2, ARAC1, ARAC5, ARAD2, ARF1, ARF10, ARF11, ARF16, ARF19, ARF1A1C, ARF2, ARF20, ARF9, ARFA1D, ARFA1F, ARFB1B, ARFC1, ARFD1A, ARG1, ARGAH1, ARGAH2, ARGOS, ARI1, ARI16,
ARI5, ARI6, ARI9, ARK3, ARL2, ARLA1A, ARLA1B, ARLA1C, ARO4, ARP1, ARP2, ARP5, ARP6, ARP9, ARPC1A, ARPC3, ARPC4, ARPN, ARR11, ARR9, ArRABA1h, ARV1, ARV2, AS1, AS2,
ASA1, ASB1, ASD2, ASG2, ASG3, ASG5, ASHH3, ASL15, ASL5, ASL9, ASML2, ASN2, ASP1, ASP2, ASP4, ASPGB1, ASY1, ASY2, ASY3, AT-HF, AT-HSFB2B, AT14A, AT1G01130, AT1G01170, AT1G01225,
AT1G01305, AT1G01310, AT1G01320, AT1G01355, AT1G01390, AT1G01440, AT1G01540, AT1G01630, AT1G01640, AT1G01660, AT1G01725, AT1G01770, AT1G01800, AT1G01880, AT1G01890, AT1G01910, AT1G01920, AT1G01980, AT1G02030, AT1G02080, AT1G02110, AT1G02160, AT1G02260, AT1G02305, AT1G02370,
AT1G02391, AT1G02405, AT1G02420, AT1G02460, AT1G02470, AT1G02590, AT1G02650, AT1G02670, AT1G02740, AT1G02870, AT1G02890, AT1G02990, AT1G03050, AT1G03100, AT1G03180, AT1G03260, AT1G03280, AT1G03320, AT1G03440, AT1G03520, AT1G03720, AT1G03830, AT1G03910, AT1G03920, AT1G03960,
AT1G03982, AT1G04090, AT1G04210, AT1G04300, AT1G04320, AT1G04380, AT1G04390, AT1G04430, AT1G04470, AT1G04490, AT1G04500, AT1G04684, AT1G04780, AT1G04880, AT1G05030, AT1G05120, AT1G05170, AT1G05210, AT1G05220, AT1G05250, AT1G05270, AT1G05280, AT1G05290, AT1G05291, AT1G05370,
AT1G05380, AT1G05400, AT1G05450, AT1G05510, AT1G05520, AT1G05550, AT1G05575, AT1G05577, AT1G05640, AT1G05650, AT1G05660, AT1G05710, AT1G05785, AT1G05790, AT1G05805, AT1G05840, AT1G05860, AT1G05870, AT1G05910, AT1G05950, AT1G06060, AT1G06090, AT1G06148, AT1G06149, AT1G06170,
AT1G06200, AT1G06360, AT1G06475, AT1G06480, AT1G06500, AT1G06550, AT1G06590, AT1G06630, AT1G06690, AT1G06720, AT1G06750, AT1G06790, AT1G06810, AT1G06860, AT1G06880, AT1G06930, AT1G06980, AT1G06990, AT1G07100, AT1G07170, AT1G07200, AT1G07210, AT1G07220, AT1G07280, AT1G07440,
AT1G07450, AT1G07520, AT1G07615, AT1G07650, AT1G07700, AT1G07702, AT1G07728, AT1G07747, AT1G07870, AT1G07940, AT1G07985, AT1G08040, AT1G08110, AT1G08125, AT1G08160, AT1G08220, AT1G08270, AT1G08310, AT1G08340, AT1G08350, AT1G08440, AT1G08530, AT1G08580, AT1G08592, AT1G08610,
AT1G08800, AT1G08940, AT1G08985, AT1G09010, AT1G09026, AT1G09040, AT1G09050, AT1G09060, AT1G09150, AT1G09190, AT1G09230, AT1G09245, AT1G09280, AT1G09310, AT1G09440, AT1G09480, AT1G09490, AT1G09500, AT1G09510, AT1G09520, AT1G09550, AT1G09580, AT1G09600, AT1G09640, AT1G09665,
AT1G09794, AT1G09812, AT1G09870, AT1G09880, AT1G09900, AT1G09932, AT1G09935, AT1G09980, AT1G10020, AT1G10090, AT1G10120, AT1G10140, AT1G10180, AT1G10320, AT1G10330, AT1G10385, AT1G10390, AT1G10490, AT1G10580, AT1G10586, AT1G10588, AT1G10590, AT1G10650, AT1G10657, AT1G10682,
AT1G10740, AT1G10745, AT1G10750, AT1G10820, AT1G10865, AT1G10890, AT1G11020, AT1G11040, AT1G11070, AT1G11110, AT1G11120, AT1G11125, AT1G11170, AT1G11210, AT1G11240, AT1G11330, AT1G11360, AT1G11370, AT1G11380, AT1G11470, AT1G11490, AT1G11540, AT1G11608, AT1G11620, AT1G11670,
AT1G11700, AT1G11710, AT1G11740, AT1G11770, AT1G11800, AT1G11880, AT1G11940, AT1G11960, AT1G12000, AT1G12010, AT1G12070, AT1G12080, AT1G12100, AT1G12120, AT1G12160, AT1G12170, AT1G12180, AT1G12190, AT1G12290, AT1G12300, AT1G12310, AT1G12330, AT1G12380, AT1G12411, AT1G12423,
AT1G12470, AT1G12500, AT1G12530, AT1G12590, AT1G12630, AT1G12672, AT1G12790, AT1G12805, AT1G12938, AT1G12960, AT1G12990, AT1G13000, AT1G13130, AT1G13230, AT1G13340, AT1G13370, AT1G13380, AT1G13390, AT1G13410, AT1G13470, AT1G13490, AT1G13520, AT1G13610, AT1G13630, AT1G13635,
AT1G13755, AT1G13930, AT1G13940, AT1G13970, AT1G14020, AT1G14048, AT1G14120, AT1G14160, AT1G14210, AT1G14250, AT1G14260, AT1G14270, AT1G14345, AT1G14455, AT1G14480, AT1G14500, AT1G14550, AT1G14570, AT1G14580, AT1G14590, AT1G14600, AT1G14630, AT1G14710, AT1G14730, AT1G14755,
AT1G14770, AT1G14810, AT1G14890, AT1G14970, AT1G15125, AT1G15230, AT1G15280, AT1G15290, AT1G15330, AT1G15400, AT1G15415, AT1G15480, AT1G15560, AT1G15590, AT1G15610, AT1G15630, AT1G15670, AT1G15757, AT1G15790, AT1G15800, AT1G15850, AT1G16000, AT1G16040, AT1G16225, AT1G16230,
AT1G16270, AT1G16310, AT1G16360, AT1G16430, AT1G16480, AT1G16510, AT1G16630, AT1G16650, AT1G16770, AT1G16790, AT1G16800, AT1G16840, AT1G16858, AT1G16860, AT1G16870, AT1G16905, AT1G16950, AT1G16960, AT1G17030, AT1G17080, AT1G17090, AT1G17145, AT1G17150, AT1G17200, AT1G17230,
AT1G17300, AT1G17310, AT1G17340, AT1G17345, AT1G17360, AT1G17410, AT1G17450, AT1G17500, AT1G17540, AT1G17640, AT1G17665, AT1G17744, AT1G17780, AT1G17790, AT1G17830, AT1G17860, AT1G17930, AT1G17940, AT1G17960, AT1G17970, AT1G18030, AT1G18060, AT1G18090, AT1G18120, AT1G18191,
AT1G18210, AT1G18230, AT1G18270, AT1G18340, AT1G18360, AT1G18420, AT1G18460, AT1G18470, AT1G18530, AT1G18660, AT1G18740, AT1G18760, AT1G18770, AT1G18780, AT1G18850, AT1G18910, AT1G18950, AT1G18960, AT1G18980, AT1G18990, AT1G19000, AT1G19040, AT1G19110, AT1G19140, AT1G19160,
AT1G19210, AT1G19230, AT1G19240, AT1G19310, AT1G19320, AT1G19330, AT1G19390, AT1G19410, AT1G19490, AT1G19500, AT1G19530, AT1G19550, AT1G19560, AT1G19715, AT1G19750, AT1G19830, AT1G19835, AT1G19840, AT1G19860, AT1G19880, AT1G19900, AT1G19930, AT1G19960, AT1G20060, AT1G20100,
AT1G20110, AT1G20230, AT1G20240, AT1G20280, AT1G20310, AT1G20360, AT1G20370, AT1G20380, AT1G20400, AT1G20410, AT1G20500, AT1G20680, AT1G20690, AT1G20691, AT1G20720, AT1G20740, AT1G20750, AT1G20790, AT1G20810, AT1G20820, AT1G20823, AT1G20870, AT1G20890, AT1G20910, AT1G20940,
AT1G20950, AT1G20967, AT1G20990, AT1G21000, AT1G21010, AT1G21020, AT1G21050, AT1G21065, AT1G21070, AT1G21140, AT1G21160, AT1G21200, AT1G21281, AT1G21326, AT1G21350, AT1G21370, AT1G21380, AT1G21400, AT1G21475, AT1G21490, AT1G21500, AT1G21520, AT1G21528, AT1G21540, AT1G21560,
AT1G21580, AT1G21590, AT1G21630, AT1G21651, AT1G21660, AT1G21670, AT1G21722, AT1G21790, AT1G21810, AT1G21835, AT1G21920, AT1G21940, AT1G22000, AT1G22030, AT1G22060, AT1G22065, AT1G22100, AT1G22110, AT1G22180, AT1G22230, AT1G22330, AT1G22410, AT1G22440, AT1G22460, AT1G22490,
AT1G22520, AT1G22540, AT1G22560, AT1G22600, AT1G22767, AT1G22790, AT1G22800, AT1G22810, AT1G22870, AT1G22882, AT1G22890, AT1G22930, AT1G22950, AT1G22960, AT1G23000, AT1G23030, AT1G23050, AT1G23130, AT1G23170, AT1G23180, AT1G23201, AT1G23205, AT1G23220, AT1G23240, AT1G23250,
AT1G23340, AT1G23390, AT1G23460, AT1G23470, AT1G23560, AT1G23570, AT1G23580, AT1G23600, AT1G23680, AT1G23700, AT1G23710, AT1G23770, AT1G23790, AT1G23880, AT1G23920, AT1G23935, AT1G23970, AT1G24000, AT1G24095, AT1G24140, AT1G24145, AT1G24220, AT1G24256, AT1G24267, AT1G24370,
AT1G24405, AT1G24420, AT1G24440, AT1G24485, AT1G24530, AT1G24580, AT1G24600, AT1G24620, AT1G24640, AT1G24650, AT1G24792, AT1G25260, AT1G25300, AT1G25320, AT1G25370, AT1G25400, AT1G25420, AT1G25422, AT1G25530, AT1G25570, AT1G26090, AT1G26160, AT1G26170, AT1G26180, AT1G26200,
AT1G26270, AT1G26350, AT1G26370, AT1G26540, AT1G26590, AT1G26610, AT1G26620, AT1G26665, AT1G26680, AT1G26690, AT1G26720, AT1G26762, AT1G26771, AT1G26773, AT1G26796, AT1G26850, AT1G26880, AT1G26900, AT1G26911, AT1G26921, AT1G26930, AT1G26970, AT1G26990, AT1G27008, AT1G27030,
AT1G27040, AT1G27060, AT1G27070, AT1G27090, AT1G27100, AT1G27110, AT1G27135, AT1G27170, AT1G27200, AT1G27210, AT1G27240, AT1G27260, AT1G27290, AT1G27330, AT1G27430, AT1G27435, AT1G27580, AT1G27640, AT1G27660, AT1G27690, AT1G27695, AT1G27850, AT1G27860, AT1G27890, AT1G27900,
AT1G27921, AT1G27990, AT1G28007, AT1G28040, AT1G28070, AT1G28080, AT1G28090, AT1G28100, AT1G28120, AT1G28180, AT1G28190, AT1G28250, AT1G28305, AT1G28306, AT1G28350, AT1G28390, AT1G28400, AT1G28447, AT1G28591, AT1G28600, AT1G28610, AT1G28630, AT1G28640, AT1G28700, AT1G28930,
AT1G29000, AT1G29010, AT1G29060, AT1G29080, AT1G29090, AT1G29100, AT1G29140, AT1G29160, AT1G29270, AT1G29380, AT1G29418, AT1G29520, AT1G29530, AT1G29550, AT1G29640, AT1G29650, AT1G29660, AT1G29670, AT1G29680, AT1G29700, AT1G29710, AT1G29715, AT1G29740, AT1G29785, AT1G29830,
AT1G29840, AT1G29850, AT1G30030, AT1G30080, AT1G30090, AT1G30160, AT1G30170, AT1G30180, AT1G30190, AT1G30200, AT1G30240, AT1G30250, AT1G30280, AT1G30282, AT1G30290, AT1G30320, AT1G30340, AT1G30350, AT1G30455, AT1G30473, AT1G30475, AT1G30515, AT1G30550, AT1G30580, AT1G30640,
AT1G30690, AT1G30730, AT1G30740, AT1G30760, AT1G30780, AT1G30814, AT1G30820, AT1G30845, AT1G30880, AT1G30890, AT1G30925, AT1G31000, AT1G31030, AT1G31040, AT1G31050, AT1G31090, AT1G31093, AT1G31163, AT1G31175, AT1G31319, AT1G31355, AT1G31370, AT1G31390, AT1G31440, AT1G31450,
AT1G31485, AT1G31550, AT1G31670, AT1G31690, AT1G31710, AT1G31720, AT1G31730, AT1G31760, AT1G31772, AT1G31875, AT1G31900, AT1G31920, AT1G31935, AT1G31940, AT1G31983, AT1G31990, AT1G32045, AT1G32049, AT1G32090, AT1G32160, AT1G32172, AT1G32190, AT1G32250, AT1G32280, AT1G32290,
AT1G32337, AT1G32360, AT1G32385, AT1G32460, AT1G32570, AT1G32600, AT1G32650, AT1G32660, AT1G32670, AT1G32700, AT1G32720, AT1G32730, AT1G32740, AT1G32780, AT1G32810, AT1G32890, AT1G32910, AT1G32930, AT1G32950, AT1G33055, AT1G33080, AT1G33090, AT1G33110, AT1G33120, AT1G33160,
AT1G33180, AT1G33190, AT1G33230, AT1G33270, AT1G33290, AT1G33300, AT1G33340, AT1G33420, AT1G33450, AT1G33470, AT1G33500, AT1G33607, AT1G33700, AT1G33709, AT1G33740, AT1G33770, AT1G33785, AT1G33810, AT1G33811, AT1G33817, AT1G33840, AT1G33870, AT1G33890, AT1G33900, AT1G33910,
AT1G33950, AT1G34010, AT1G34030, AT1G34044, AT1G34200, AT1G34230, AT1G34270, AT1G34300, AT1G34320, AT1G34360, AT1G34419, AT1G34470, AT1G34480, AT1G34520, AT1G34560, AT1G34575, AT1G34590, AT1G34640, AT1G34660, AT1G34750, AT1G34770, AT1G35130, AT1G35146, AT1G35150, AT1G35183,
AT1G35190, AT1G35210, AT1G35333, AT1G35350, AT1G35375, AT1G35430, AT1G35450, AT1G35480, AT1G35510, AT1G35535, AT1G35537, AT1G35560, AT1G35570, AT1G35600, AT1G35610, AT1G35614, AT1G35630, AT1G35690, AT1G35700, AT1G35740, AT1G35780, AT1G35820, AT1G35830, AT1G35900, AT1G35995,
AT1G36060, AT1G36070, AT1G36100, AT1G36105, AT1G36185, AT1G36190, AT1G36210, AT1G36220, AT1G36225, AT1G36230, AT1G36260, AT1G36270, AT1G36305, AT1G36320, AT1G36495, AT1G36500, AT1G36620, AT1G36622, AT1G36630, AT1G36640, AT1G36730, AT1G36732, AT1G36763, AT1G36790, AT1G36890,
AT1G36920, AT1G36927, AT1G36933, AT1G36936, AT1G36940, AT1G36942, AT1G36960, AT1G36970, AT1G36980, AT1G37000, AT1G37020, AT1G37030, AT1G37035, AT1G37037, AT1G37045, AT1G37070, AT1G37080, AT1G37095, AT1G37100, AT1G37113, AT1G37120, AT1G37180, AT1G38131, AT1G38140, AT1G38450,
AT1G40091, AT1G40390, AT1G40470, AT1G41115, AT1G41803, AT1G41820, AT1G41850, AT1G41870, AT1G41896, AT1G42080, AT1G42100, AT1G42190, AT1G42200, AT1G42240, AT1G42350, AT1G42393, AT1G42440, AT1G42450, AT1G42470, AT1G42480, AT1G42490, AT1G42530, AT1G42580, AT1G42595, AT1G42655,
AT1G42698, AT1G42703, AT1G42710, AT1G42740, AT1G42888, AT1G42980, AT1G43000, AT1G43040, AT1G43145, AT1G43150, AT1G43200, AT1G43245, AT1G43270, AT1G43300, AT1G43580, AT1G43590, AT1G43660, AT1G43667, AT1G43675, AT1G43690, AT1G43765, AT1G43770, AT1G43777, AT1G43781, AT1G43820,
AT1G43835, AT1G43886, AT1G43895, AT1G43897, AT1G43920, AT1G43980, AT1G44000, AT1G44010, AT1G44020, AT1G44080, AT1G44094, AT1G44160, AT1G44180, AT1G44382, AT1G44414, AT1G44542, AT1G44760, AT1G44790, AT1G44820, AT1G44830, AT1G44940, AT1G45010, AT1G45015, AT1G45140, AT1G45207,
AT1G45229, AT1G45231, AT1G45243, AT1G45256, AT1G45403, AT1G45545, AT1G45688, AT1G46192, AT1G46552, AT1G46840, AT1G46912, AT1G46984, AT1G47280, AT1G47320, AT1G47330, AT1G47340, AT1G47370, AT1G47390, AT1G47400, AT1G47405, AT1G47460, AT1G47480, AT1G47540, AT1G47565, AT1G47570,
AT1G47578, AT1G47606, AT1G47610, AT1G47655, AT1G47670, AT1G47705, AT1G47740, AT1G47765, AT1G47770, AT1G47780, AT1G47786, AT1G47860, AT1G47880, AT1G47900, AT1G47910, AT1G47946, AT1G47950, AT1G47970, AT1G47980, AT1G48010, AT1G48080, AT1G48090, AT1G48150, AT1G48210, AT1G48220,
AT1G48230, AT1G48250, AT1G48290, AT1G48325, AT1G48405, AT1G48422, AT1G48530, AT1G48540, AT1G48570, AT1G48610, AT1G48625, AT1G48640, AT1G48745, AT1G48780, AT1G48830, AT1G48870, AT1G48890, AT1G48950, AT1G48953, AT1G49000, AT1G49060, AT1G49090, AT1G49100, AT1G49180, AT1G49200,
AT1G49230, AT1G49260, AT1G49310, AT1G49360, AT1G49370, AT1G49490, AT1G49500, AT1G49520, AT1G49560, AT1G49640, AT1G49690, AT1G49750, AT1G49790, AT1G49840, AT1G49870, AT1G49960, AT1G49990, AT1G50020, AT1G50120, AT1G50130, AT1G50140, AT1G50220, AT1G50280, AT1G50290, AT1G50380,
AT1G50390, AT1G50450, AT1G50470, AT1G50580, AT1G50590, AT1G50630, AT1G50659, AT1G50670, AT1G50680, AT1G50691, AT1G50732, AT1G50740, AT1G50760, AT1G50780, AT1G50790, AT1G50820, AT1G50830, AT1G50870, AT1G50890, AT1G50954, AT1G51035, AT1G51040, AT1G51055, AT1G51090, AT1G51120,
AT1G51130, AT1G51210, AT1G51250, AT1G51350, AT1G51355, AT1G51380, AT1G51400, AT1G51405, AT1G51570, AT1G51610, AT1G51620, AT1G51670, AT1G51720, AT1G51745, AT1G51790, AT1G51805, AT1G51810, AT1G51823, AT1G51860, AT1G51890, AT1G51910, AT1G51970, AT1G52000, AT1G52050, AT1G52085,
AT1G52110, AT1G52140, AT1G52155, AT1G52190, AT1G52191, AT1G52200, AT1G52270, AT1G52320, AT1G52343, AT1G52347, AT1G52390, AT1G52440, AT1G52450, AT1G52470, AT1G52540, AT1G52620, AT1G52660, AT1G52696, AT1G52710, AT1G52857, AT1G52930, AT1G52942, AT1G52950, AT1G53025, AT1G53035,
AT1G53050, AT1G53100, AT1G53110, AT1G53163, AT1G53180, AT1G53190, AT1G53210, AT1G53220, AT1G53233, AT1G53290, AT1G53325, AT1G53340, AT1G53366, AT1G53380, AT1G53420, AT1G53430, AT1G53440, AT1G53460, AT1G53541, AT1G53543, AT1G53600, AT1G53620, AT1G53625, AT1G53633, AT1G53635,
AT1G53690, AT1G53790, AT1G53800, AT1G53801, AT1G53860, AT1G54110, AT1G54200, AT1G54220, AT1G54280, AT1G54310, AT1G54410, AT1G54430, AT1G54445, AT1G54450, AT1G54530, AT1G54575, AT1G54610, AT1G54620, AT1G54730, AT1G54775, AT1G54820, AT1G54840, AT1G54890, AT1G54905, AT1G54920,
AT1G54926, AT1G54980, AT1G55000, AT1G55035, AT1G55050, AT1G55070, AT1G55160, AT1G55175, AT1G55200, AT1G55207, AT1G55260, AT1G55265, AT1G55270, AT1G55390, AT1G55410, AT1G55470, AT1G55535, AT1G55604, AT1G55650, AT1G55700, AT1G55750, AT1G55760, AT1G55770, AT1G55820, AT1G55840,
AT1G55880, AT1G55915, AT1G55930, AT1G55950, AT1G56030, AT1G56120, AT1G56130, AT1G56140, AT1G56145, AT1G56190, AT1G56210, AT1G56230, AT1G56242, AT1G56290, AT1G56350, AT1G56400, AT1G56480, AT1G56540, AT1G56553, AT1G56605, AT1G56610, AT1G56630, AT1G56640, AT1G56660, AT1G56670,
AT1G56680, AT1G56700, AT1G57550, AT1G57570, AT1G57590, AT1G57600, AT1G57610, AT1G57613, AT1G57660, AT1G57710, AT1G57720, AT1G57730, AT1G57760, AT1G57765, AT1G57906, AT1G58025, AT1G58040, AT1G58050, AT1G58055, AT1G58070, AT1G58110, AT1G58220, AT1G58230, AT1G58235, AT1G58248,
AT1G58265, AT1G58310, AT1G58400, AT1G58420, AT1G58460, AT1G58561, AT1G58590, AT1G58643, AT1G59660, AT1G59690, AT1G59710, AT1G59722, AT1G59725, AT1G59740, AT1G59780, AT1G59790, AT1G59835, AT1G59850, AT1G59880, AT1G59885, AT1G59910, AT1G60060, AT1G60070, AT1G60110, AT1G60120,
AT1G60130, AT1G60150, AT1G60160, AT1G60230, AT1G60380, AT1G60400, AT1G60410, AT1G60460, AT1G60480, AT1G60570, AT1G60590, AT1G60690, AT1G60700, AT1G60740, AT1G60760, AT1G60783, AT1G60840, AT1G60890, AT1G60910, AT1G60970, AT1G61060, AT1G61090, AT1G61093, AT1G61095, AT1G61100,
AT1G61230, AT1G61270, AT1G61330, AT1G61480, AT1G61575, AT1G61590, AT1G61620, AT1G61650, AT1G61660, AT1G61688, AT1G61710, AT1G61740, AT1G61770, AT1G61780, AT1G61790, AT1G61830, AT1G61840, AT1G61850, AT1G61890, AT1G61930, AT1G62020, AT1G62030, AT1G62045, AT1G62050, AT1G62085,
AT1G62090, AT1G62095, AT1G62120, AT1G62130, AT1G62150, AT1G62170, AT1G62210, AT1G62225, AT1G62250, AT1G62270, AT1G62290, AT1G62305, AT1G62310, AT1G62320, AT1G62350, AT1G62370, AT1G62410, AT1G62480, AT1G62490, AT1G62510, AT1G62520, AT1G62530, AT1G62650, AT1G62660, AT1G62680,
AT1G62695, AT1G62730, AT1G62770, AT1G62835, AT1G62860, AT1G62863, AT1G62870, AT1G62880, AT1G62920, AT1G62970, AT1G63040, AT1G63070, AT1G63100, AT1G63105, AT1G63210, AT1G63220, AT1G63230, AT1G63280, AT1G63295, AT1G63310, AT1G63340, AT1G63430, AT1G63490, AT1G63560, AT1G63600,
AT1G63630, AT1G63720, AT1G63730, AT1G63750, AT1G63770, AT1G63810, AT1G63820, AT1G63835, AT1G63840, AT1G63855, AT1G63870, AT1G63880, AT1G63920, AT1G63950, AT1G64065, AT1G64150, AT1G64180, AT1G64255, AT1G64295, AT1G64300, AT1G64310, AT1G64330, AT1G64355, AT1G64360, AT1G64380,
AT1G64385, AT1G64530, AT1G64561, AT1G64572, AT1G64600, AT1G64610, AT1G64620, AT1G64625, AT1G64710, AT1G64830, AT1G64870, AT1G64880, AT1G64890, AT1G64910, AT1G65020, AT1G65030, AT1G65032, AT1G65050, AT1G65090, AT1G65180, AT1G65190, AT1G65270, AT1G65295, AT1G65365, AT1G65370,
AT1G65484, AT1G65485, AT1G65541, AT1G65550, AT1G65760, AT1G65780, AT1G65845, AT1G65850, AT1G65870, AT1G65940, AT1G65985, AT1G66045, AT1G66070, AT1G66100, AT1G66180, AT1G66190, AT1G66210, AT1G66220, AT1G66235, AT1G66300, AT1G66360, AT1G66430, AT1G66460, AT1G66480, AT1G66510,
AT1G66540, AT1G66640, AT1G66660, AT1G66790, AT1G66810, AT1G66852, AT1G66860, AT1G66890, AT1G66900, AT1G66930, AT1G67000, AT1G67020, AT1G67050, AT1G67060, AT1G67105, AT1G67120, AT1G67130, AT1G67170, AT1G67238, AT1G67270, AT1G67300, AT1G67328, AT1G67330, AT1G67340, AT1G67350,
AT1G67410, AT1G67450, AT1G67455, AT1G67480, AT1G67510, AT1G67650, AT1G67700, AT1G67720, AT1G67760, AT1G67780, AT1G67790, AT1G67792, AT1G67855, AT1G67870, AT1G67875, AT1G67900, AT1G67910, AT1G67920, AT1G67950, AT1G68140, AT1G68230, AT1G68250, AT1G68260, AT1G68270, AT1G68280,
AT1G68400, AT1G68410, AT1G68420, AT1G68440, AT1G68470, AT1G68490, AT1G68500, AT1G68552, AT1G68568, AT1G68570, AT1G68580, AT1G68600, AT1G68700, AT1G68710, AT1G68810, AT1G68820, AT1G68905, AT1G68920, AT1G68950, AT1G68970, AT1G69050, AT1G69070, AT1G69090, AT1G69140, AT1G69170,
AT1G69210, AT1G69252, AT1G69350, AT1G69420, AT1G69470, AT1G69480, AT1G69526, AT1G69543, AT1G69550, AT1G69580, AT1G69650, AT1G69760, AT1G69825, AT1G69910, AT1G69981, AT1G70000, AT1G70010, AT1G70020, AT1G70080, AT1G70160, AT1G70180, AT1G70185, AT1G70200, AT1G70209, AT1G70220,
AT1G70250, AT1G70270, AT1G70280, AT1G70380, AT1G70420, AT1G70430, AT1G70470, AT1G70480, AT1G70518, AT1G70581, AT1G70590, AT1G70600, AT1G70620, AT1G70630, AT1G70740, AT1G70750, AT1G70810, AT1G70820, AT1G70870, AT1G70900, AT1G70944, AT1G70960, AT1G71015, AT1G71020, AT1G71070,
AT1G71150, AT1G71350, AT1G71360, AT1G71420, AT1G71490, AT1G71500, AT1G71680, AT1G71695, AT1G71700, AT1G71710, AT1G71810, AT1G71870, AT1G71900, AT1G71910, AT1G71940, AT1G72010, AT1G72160, AT1G72180, AT1G72200, AT1G72210, AT1G72220, AT1G72230, AT1G72270, AT1G72340, AT1G72350,
AT1G72430, AT1G72460, AT1G72490, AT1G72500, AT1G72510, AT1G72540, AT1G72550, AT1G72730, AT1G72810, AT1G72820, AT1G72870, AT1G72880, AT1G72920, AT1G72960, AT1G73170, AT1G73230, AT1G73340, AT1G73380, AT1G73390, AT1G73400, AT1G73440, AT1G73460, AT1G73480, AT1G73550, AT1G73580,
AT1G73602, AT1G73610, AT1G73630, AT1G73650, AT1G73660, AT1G73710, AT1G73760, AT1G73850, AT1G73860, AT1G73940, AT1G73950, AT1G73980, AT1G74120, AT1G74140, AT1G74150, AT1G74250, AT1G74290, AT1G74300, AT1G74320, AT1G74410, AT1G74440, AT1G74458, AT1G74460, AT1G74510, AT1G74630,
AT1G74640, AT1G74790, AT1G74800, AT1G74820, AT1G74830, AT1G74840, AT1G74860, AT1G74875, AT1G74940, AT1G75000, AT1G75060, AT1G75140, AT1G75150, AT1G75160, AT1G75180, AT1G75200, AT1G75210, AT1G75260, AT1G75261, AT1G75360, AT1G75370, AT1G75388, AT1G75420, AT1G75490, AT1G75510,
AT1G75530, AT1G75560, AT1G75580, AT1G75600, AT1G75620, AT1G75670, AT1G75730, AT1G75760, AT1G75800, AT1G75890, AT1G75960, AT1G75970, AT1G76010, AT1G76170, AT1G76185, AT1G76220, AT1G76230, AT1G76270, AT1G76280, AT1G76350, AT1G76360, AT1G76405, AT1G76460, AT1G76590, AT1G76600,
AT1G76610, AT1G76700, AT1G76728, AT1G76780, AT1G76800, AT1G76830, AT1G76878, AT1G76880, AT1G76892, AT1G76910, AT1G76940, AT1G76980, AT1G77060, AT1G77093, AT1G77100, AT1G77122, AT1G77145, AT1G77150, AT1G77160, AT1G77220, AT1G77260, AT1G77270, AT1G77280, AT1G77330, AT1G77400,
AT1G77460, AT1G77525, AT1G77580, AT1G77600, AT1G77610, AT1G77620, AT1G77640, AT1G77650, AT1G77660, AT1G77670, AT1G77682, AT1G77730, AT1G77746, AT1G77750, AT1G77765, AT1G77770, AT1G77780, AT1G77800, AT1G77810, AT1G77885, AT1G77910, AT1G77932, AT1G77960, AT1G78060, AT1G78070,
AT1G78095, AT1G78150, AT1G78260, AT1G78310, AT1G78810, AT1G78830, AT1G78840, AT1G78860, AT1G78880, AT1G78882, AT1G78890, AT1G78930, AT1G78940, AT1G78995, AT1G79020, AT1G79060, AT1G79070, AT1G79075, AT1G79080, AT1G79090, AT1G79120, AT1G79150, AT1G79160, AT1G79210, AT1G79245,
AT1G79420, AT1G79480, AT1G79510, AT1G79529, AT1G79570, AT1G79620, AT1G79660, AT1G79720, AT1G79910, AT1G79915, AT1G79950, AT1G80000, AT1G80020, AT1G80030, AT1G80120, AT1G80140, AT1G80170, AT1G80220, AT1G80400, AT1G80440, AT1G80500, AT1G80610, AT1G80690, AT1G80780, AT1G80850,
AT1G80950, AT2G01008, AT2G01010, AT2G01023, AT2G01029, AT2G01031, AT2G01050, AT2G01090, AT2G01130, AT2G01220, AT2G01240, AT2G01275, AT2G01330, AT2G01554, AT2G01630, AT2G01667, AT2G01680, AT2G01740, AT2G01780, AT2G01790, AT2G01800, AT2G01810, AT2G01818, AT2G01820, AT2G01900,
AT2G01990, AT2G02050, AT2G02148, AT2G02210, AT2G02370, AT2G02490, AT2G02570, AT2G02590, AT2G02730, AT2G02835, AT2G02840, AT2G02870, AT2G02960, AT2G03100, AT2G03200, AT2G03230, AT2G03280, AT2G03350, AT2G03380, AT2G03470, AT2G03500, AT2G03580, AT2G03630, AT2G03667, AT2G03700,
AT2G03850, AT2G03913, AT2G03932, AT2G03950, AT2G03958, AT2G03990, AT2G04020, AT2G04031, AT2G04033, AT2G04034, AT2G04039, AT2G04043, AT2G04045, AT2G04047, AT2G04063, AT2G04090, AT2G04100, AT2G04135, AT2G04150, AT2G04170, AT2G04200, AT2G04235, AT2G04280, AT2G04300, AT2G04310,
AT2G04360, AT2G04395, AT2G04470, AT2G04500, AT2G04570, AT2G04590, AT2G04675, AT2G04680, AT2G04700, AT2G04710, AT2G04750, AT2G04770, AT2G04800, AT2G04820, AT2G04840, AT2G04852, AT2G04870, AT2G04910, AT2G04930, AT2G05020, AT2G05025, AT2G05060, AT2G05171, AT2G05220, AT2G05230,
AT2G05280, AT2G05320, AT2G05340, AT2G05420, AT2G05490, AT2G05500, AT2G05518, AT2G05530, AT2G05540, AT2G05550, AT2G05600, AT2G05632, AT2G05635, AT2G05640, AT2G05647, AT2G05690, AT2G05715, AT2G05720, AT2G05752, AT2G05755, AT2G05770, AT2G05803, AT2G05812, AT2G05845, AT2G05910,
AT2G05914, AT2G05935, AT2G05950, AT2G05970, AT2G05995, AT2G06025, AT2G06040, AT2G06045, AT2G06060, AT2G06130, AT2G06140, AT2G06166, AT2G06170, AT2G06235, AT2G06285, AT2G06290, AT2G06296, AT2G06410, AT2G06560, AT2G06660, AT2G06750, AT2G06775, AT2G06810, AT2G06820, AT2G06822,
AT2G06830, AT2G06845, AT2G06860, AT2G06875, AT2G06906, AT2G06910, AT2G06912, AT2G06922, AT2G06960, AT2G06985, AT2G07020, AT2G07042, AT2G07070, AT2G07090, AT2G07110, AT2G07155, AT2G07160, AT2G07180, AT2G07190, AT2G07212, AT2G07220, AT2G07230, AT2G07240, AT2G07320, AT2G07362,
AT2G07420, AT2G07470, AT2G07505, AT2G07510, AT2G07520, AT2G07521, AT2G07530, AT2G07550, AT2G07570, AT2G07600, AT2G07635, AT2G07640, AT2G07660, AT2G07791, AT2G07795, AT2G07806, AT2G08986, AT2G09800, AT2G09820, AT2G09860, AT2G09970, AT2G10020, AT2G10030, AT2G10100, AT2G10250,
AT2G10253, AT2G10256, AT2G10260, AT2G10300, AT2G10500, AT2G10537, AT2G10605, AT2G10608, AT2G10611, AT2G10617, AT2G10670, AT2G10680, AT2G10740, AT2G10760, AT2G10800, AT2G10830, AT2G10910, AT2G10975, AT2G11005, AT2G11010, AT2G11015, AT2G11020, AT2G11135, AT2G11210, AT2G11240,
AT2G11280, AT2G11320, AT2G11330, AT2G11345, AT2G11450, AT2G11600, AT2G11610, AT2G11626, AT2G11640, AT2G11820, AT2G11840, AT2G11851, AT2G11910, AT2G11983, AT2G12170, AT2G12200, AT2G12330, AT2G12340, AT2G12500, AT2G12557, AT2G12600, AT2G12620, AT2G12646, AT2G12650, AT2G12670,
AT2G12680, AT2G12760, AT2G12770, AT2G12780, AT2G12855, AT2G12890, AT2G12910, AT2G12945, AT2G13080, AT2G13090, AT2G13142, AT2G13150, AT2G13160, AT2G13170, AT2G13175, AT2G13180, AT2G13274, AT2G13280, AT2G13335, AT2G13363, AT2G13460, AT2G13469, AT2G13490, AT2G13520, AT2G13542,
AT2G13623, AT2G13630, AT2G13665, AT2G13690, AT2G13705, AT2G13750, AT2G13760, AT2G13851, AT2G13950, AT2G14030, AT2G14040, AT2G14060, AT2G14080, AT2G14090, AT2G14110, AT2G14190, AT2G14200, AT2G14255, AT2G14415, AT2G14430, AT2G14475, AT2G14570, AT2G14760, AT2G14790, AT2G14793,
AT2G14843, AT2G14860, AT2G14910, AT2G14990, AT2G15000, AT2G15010, AT2G15020, AT2G15042, AT2G15100, AT2G15110, AT2G15220, AT2G15240, AT2G15260, AT2G15292, AT2G15325, AT2G15345, AT2G15500, AT2G15510, AT2G15540, AT2G15550, AT2G15560, AT2G15590, AT2G15600, AT2G15670, AT2G15710,
AT2G15730, AT2G15740, AT2G15770, AT2G15780, AT2G15810, AT2G15830, AT2G15880, AT2G15930, AT2G16015, AT2G16040, AT2G16080, AT2G16110, AT2G16140, AT2G16230, AT2G16330, AT2G16367, AT2G16405, AT2G16410, AT2G16420, AT2G16460, AT2G16510, AT2G16535, AT2G16560, AT2G16575, AT2G16580,
AT2G16586, AT2G16592, AT2G16595, AT2G16610, AT2G16668, AT2G16710, AT2G16760, AT2G16835, AT2G16840, AT2G16860, AT2G16870, AT2G16895, AT2G16905, AT2G16930, AT2G16955, AT2G16980, AT2G16990, AT2G17010, AT2G17043, AT2G17050, AT2G17060, AT2G17064, AT2G17080, AT2G17110, AT2G17280
